regulation of dendrite morphogenesis
Gallus gallus, Gene Ontology annotations

Any process that modulates the frequency, rate or extent of dendrite morphogenesis.

Identifier: GO:0048814
Parent terms: is a regulation of anatomical structure morphogenesis; is a regulation of dendrite development
Regulates: regulates dendrite morphogenesis
Child terms with annotated genes: negative regulation of dendrite morphogenesis (2); positive regulation of dendrite morphogenesis (10)
Aspect: biological process
Evidence codes: IBA biological aspect of ancestor; IEA electronic annotation

Genes annotated directly (1):
- NEDD4 (NEDD4 E3 ubiquitin protein ligase): involved in, IBA; IEA

Genes annotated directly: involved in, IBA (6):
LZTS1, KNDC1, HECW1, HECW2, NEDD4L, EFHC2

Genes annotated directly: involved in, IEA (6):
SDC2 TNIK ADGRB3 RAP2A SEMA4D SARM1

Further genes annotated to more specific terms (12):
ANKRD27, CAPRIN2, CUX2, DBN1, FBXW8, GORASP1, OBSL1, PAFAH1B1, RAB21, RAPGEF2, RELN, SS18L1
